Organism: Homo sapiens
Source: Enrichr library Rummagene signatures
Set type: gene sets mined from supplementary tables of open-access papers
Resource: https://rummagene.com/

Labelled up (25):
IL1RN, PLXDC1, TNFSF14, SEMA7A, ADAMTS4, FASLG, MUC20, IL22, XCL2, S100A6, F10, ANXA5, COL10A1, BTC, PLXNC1, SNED1, S100G, IL7, LGALS3, SPOCK3, ANXA1, MUC13, BMP6, XCL1, PARM1

Set: PMC9301135-DataSheet1.xlsx-up Matrisome Genes TF pert-Unnamed 4
Study: PMC9301135
